# PMC3712200-584604.f1.pdf-23-PAN3 PAN3

Organism: Homo sapiens
Source: Enrichr library Rummagene kinases
Set type: gene sets mined from supplementary tables of open-access papers
Resource: https://rummagene.com/

Genes (78):
- CDC42SE1 (CDC42 small effector 1)
- VWC2L (von Willebrand factor C domain containing 2 like)
- FGD4 (FYVE, RhoGEF and PH domain containing 4)
- UBE2W (ubiquitin conjugating enzyme E2 W)
- IL11 (interleukin 11)
- RSBN1 (round spermatid basic protein 1)
- MFAP3 (microfibril associated protein 3)
- PEX13 (peroxisomal biogenesis factor 13)
- IGF2BP2 (insulin like growth factor 2 mRNA binding protein 2)
- SMAD7 (SMAD family member 7)
- YES1 (YES proto-oncogene 1, Src family tyrosine kinase)
- OTUD7B (OTU deubiquitinase 7B)
- RAP2C (RAP2C, member of RAS oncogene family)
- KLF4 (KLF transcription factor 4)
- ZNF212 (zinc finger protein 212)
- SLC41A2 (solute carrier family 41 member 2)
- AEN (apoptosis enhancing nuclease)
- DDIT3 (DNA damage inducible transcript 3)
- OMP (olfactory marker protein)
- LYST (lysosomal trafficking regulator)
- NAA15 (N-alpha-acetyltransferase 15, NatA auxiliary subunit)
- BTG3 (BTG anti-proliferation factor 3)
- PLIN3 (perilipin 3)
- MED15 (mediator complex subunit 15)
- TNRC6A (trinucleotide repeat containing adaptor 6A)
- DHX35 (DEAH-box helicase 35)
- CGAS (cyclic GMP-AMP synthase)
- TUT7 (terminal uridylyl transferase 7)
- GTPBP1 (GTP binding protein 1)
- TOPORS (TOP1 binding arginine/serine rich protein, E3 ubiquitin ligase)
- LEMD2 (LEM domain nuclear envelope protein 2)
- CSRNP1 (cysteine and serine rich nuclear protein 1)
- NFKB2 (nuclear factor kappa B subunit 2)
- GJB3 (gap junction protein beta 3)
- SSH1 (slingshot protein phosphatase 1)
- BRSK1 (BR serine/threonine kinase 1)
- NEU1 (neuraminidase 1)
- ORAI1 (ORAI calcium release-activated calcium modulator 1)
- NRAS (NRAS proto-oncogene, GTPase)
- LTO1 (LTO1 maturation factor of ABCE1)
- ARRDC4 (arrestin domain containing 4)
- SPRYD7 (SPRY domain containing 7)
- PPP1R15A (protein phosphatase 1 regulatory subunit 15A)
- ZRANB1 (zinc finger RANBP2-type containing 1)
- MIER1 (MIER1 transcriptional regulator)
- IL27RA (interleukin 27 receptor subunit alpha)
- AMHR2 (anti-Mullerian hormone receptor type 2)
- LRRC8C (leucine rich repeat containing 8 VRAC subunit C)
- TRAF4 (TNF receptor associated factor 4)
- CCN2 (cellular communication network factor 2)
- GAR1 (GAR1 ribonucleoprotein)
- ZEB2 (zinc finger E-box binding homeobox 2)
- FRMD6 (FERM domain containing 6)
- PRKAB1 (protein kinase AMP-activated non-catalytic subunit beta 1)
- MRPL49 (mitochondrial ribosomal protein L49)
- PAX5 (paired box 5)
- TUBA8 (tubulin alpha 8)
- CCNH (cyclin H)
- UBE2S (ubiquitin conjugating enzyme E2 S)
- LRRC8A (leucine rich repeat containing 8 VRAC subunit A)
- PCF11 (PCF11 cleavage and polyadenylation factor subunit)
- OXTR (oxytocin receptor)
- PIM3 (Pim-3 proto-oncogene, serine/threonine kinase)
- ARID1A (AT-rich interaction domain 1A)
- JUN (Jun proto-oncogene, AP-1 transcription factor subunit)
- BNIP1 (BCL2 interacting protein 1)
- TUBA3C (tubulin alpha 3c)
- TUBA3D (tubulin alpha 3d)
- POGZ (pogo transposable element derived with ZNF domain)
- RELB (RELB proto-oncogene, NF-kB subunit)
- DDX3X (DEAD-box helicase 3 X-linked)
- RNF182 (ring finger protein 182)
- AGO3 (argonaute RISC catalytic component 3)
- VPS26C (VPS26 endosomal protein sorting factor C)
- MAP3K14 (mitogen-activated protein kinase kinase kinase 14)
- AMOTL2 (angiomotin like 2)
- NEMP1 (nuclear envelope integral membrane protein 1)
- SHB (SH2 domain containing adaptor protein B)

Study: PMC3712200
